# Transit amplifying (TA) cell, Intestinal crypt

Organism: Mus musculus
Source: CellMarker 2.0
Tissue: Intestinal crypt
Condition: normal

Marker genes (150):
- Pigr (polymeric immunoglobulin receptor): single-cell sequencing (PMID 26287467)
- Pkm (pyruvate kinase, muscle): single-cell sequencing (PMID 26287467)
- Rpl5 (ribosomal protein L5): single-cell sequencing (PMID 26287467)
- Khk (ketohexokinase): single-cell sequencing (PMID 26287467)
- Aldob (aldolase B, fructose-bisphosphate): single-cell sequencing (PMID 26287467)
- Gstm3 (glutathione S-transferase, mu 3): single-cell sequencing (PMID 26287467)
- Cyp4f14 (cytochrome P450, family 4, subfamily f, polypeptide 14): single-cell sequencing (PMID 26287467)
- Lypd8 (LY6/PLAUR domain containing 8): single-cell sequencing (PMID 26287467)
- Rps16 (ribosomal protein S16): single-cell sequencing (PMID 26287467)
- Rpl4 (ribosomal protein L4): single-cell sequencing (PMID 26287467)
- Rpl3 (ribosomal protein L3): single-cell sequencing (PMID 26287467)
- Sis (sucrase isomaltase): single-cell sequencing (PMID 26287467)
- Rps18 (ribosomal protein S18): single-cell sequencing (PMID 26287467)
- Rps6 (ribosomal protein S6): single-cell sequencing (PMID 26287467)
- Npm1 (nucleophosmin 1): single-cell sequencing (PMID 26287467)
- Reg4 (regenerating islet-derived family, member 4): single-cell sequencing (PMID 26287467)
- Apoa1 (apolipoprotein A-I): single-cell sequencing (PMID 26287467)
- Rps3a1 (ribosomal protein S3A1): single-cell sequencing (PMID 26287467)
- Cdhr5 (cadherin-related family member 5): single-cell sequencing (PMID 26287467)
- Prap1 (proline-rich acidic protein 1): single-cell sequencing (PMID 26287467)
- Tmsb4x (thymosin, beta 4, X chromosome): single-cell sequencing (PMID 26287467)
- Rpl27a (ribosomal protein L27A): single-cell sequencing (PMID 26287467)
- Gm12070 (predicted gene 12070): single-cell sequencing (PMID 26287467)
- Rpl19 (ribosomal protein L19): single-cell sequencing (PMID 26287467)
- S100g (S100 calcium binding protein G): single-cell sequencing (PMID 26287467)
- Rps4x (ribosomal protein S4, X-linked): single-cell sequencing (PMID 26287467)
- Gm5766 (predicted gene 5766): single-cell sequencing (PMID 26287467)
- Gm6654 (predicted pseudogene 6654): single-cell sequencing (PMID 26287467)
- Papss2 (3'-phosphoadenosine 5'-phosphosulfate synthase 2): single-cell sequencing (PMID 26287467)
- Fabp2 (fatty acid binding protein 2, intestinal): single-cell sequencing (PMID 26287467)
- Selenop (selenoprotein P): reported as Sepp1; single-cell sequencing (PMID 26287467)
- Tkfc (triokinase, FMN cyclase): reported as Dak; single-cell sequencing (PMID 26287467)
- Rpl41 (ribosomal protein L41): single-cell sequencing (PMID 26287467)
- Rps8 (ribosomal protein S8): single-cell sequencing (PMID 26287467)
- Rpl27 (ribosomal protein L27): single-cell sequencing (PMID 26287467)
- Mgam (maltase-glucoamylase): single-cell sequencing (PMID 26287467)
- Rbp2 (retinol binding protein 2, cellular): single-cell sequencing (PMID 26287467)
- Cdhr2 (cadherin-related family member 2): single-cell sequencing (PMID 26287467)
- Ran (RAN, member RAS oncogene family): single-cell sequencing (PMID 26287467)
- Gapdh (glyceraldehyde-3-phosphate dehydrogenase): single-cell sequencing (PMID 26287467)
- Rpl15 (ribosomal protein L15): single-cell sequencing (PMID 26287467)
- Mt2 (metallothionein 2): single-cell sequencing (PMID 26287467)
- Rpl7a (ribosomal protein L7A): single-cell sequencing (PMID 26287467)
- Apoa4 (apolipoprotein A-IV): single-cell sequencing (PMID 26287467)
- Rpl32l (ribosomal protein L32-like): reported as Gm6251; single-cell sequencing (PMID 26287467)
- Ndrg1 (N-myc downstream regulated gene 1): single-cell sequencing (PMID 26287467)
- Rpl18 (ribosomal protein L18): single-cell sequencing (PMID 26287467)
- Rpl14 (ribosomal protein L14): single-cell sequencing (PMID 26287467)
- Ephx1 (epoxide hydrolase 1, microsomal): single-cell sequencing (PMID 26287467)
- Rpl6 (ribosomal protein L6): single-cell sequencing (PMID 26287467)
- Gna11 (guanine nucleotide binding protein, alpha 11): single-cell sequencing (PMID 26287467)
- Rps9 (ribosomal protein S9): single-cell sequencing (PMID 26287467)
- Gm10653 (predicted gene 10653): single-cell sequencing (PMID 26287467)
- Rpl23a (ribosomal protein L23A): single-cell sequencing (PMID 26287467)
- Cyb5r3 (cytochrome b5 reductase 3): single-cell sequencing (PMID 26287467)
- Rps12 (ribosomal protein S12): single-cell sequencing (PMID 26287467)
- Gpi1 (glucose-6-phosphate isomerase 1): single-cell sequencing (PMID 26287467)
- Gpd1 (glycerol-3-phosphate dehydrogenase 1 (soluble)): single-cell sequencing (PMID 26287467)
- Spink1 (serine peptidase inhibitor, Kazal type 1): reported as Spink3; single-cell sequencing (PMID 26287467)
- Mttp (microsomal triglyceride transfer protein): single-cell sequencing (PMID 26287467)
- Rps21 (ribosomal protein S21): single-cell sequencing (PMID 26287467)
- Rpl12 (ribosomal protein L12): single-cell sequencing (PMID 26287467)
- Gm6402 (predicted pseudogene 6402): single-cell sequencing (PMID 26287467)
- Ppia (peptidylprolyl isomerase A): single-cell sequencing (PMID 26287467)
- Dgat1 (diacylglycerol O-acyltransferase 1): single-cell sequencing (PMID 26287467)
- Slc5a1 (solute carrier family 5 (sodium/glucose cotransporter), member 1): single-cell sequencing (PMID 26287467)
- Rpl32 (ribosomal protein L32): single-cell sequencing (PMID 26287467)
- Rpsa (ribosomal protein SA): single-cell sequencing (PMID 26287467)
- Rack1 (receptor for activated C kinase 1): reported as Gnb2l1; single-cell sequencing (PMID 26287467)
- Rpl13a (ribosomal protein L13A): single-cell sequencing (PMID 26287467)
- Eef1a1 (eukaryotic translation elongation factor 1 alpha 1): single-cell sequencing (PMID 26287467)
- Gpx4 (glutathione peroxidase 4): single-cell sequencing (PMID 26287467)
- Malat1 (metastasis associated lung adenocarcinoma transcript 1 (non-coding RNA)): single-cell sequencing (PMID 26287467)
- Eef1b2 (eukaryotic translation elongation factor 1 beta 2): single-cell sequencing (PMID 26287467)
- Rpl8 (ribosomal protein L8): single-cell sequencing (PMID 26287467)
- Reg1 (regenerating islet-derived 1): single-cell sequencing (PMID 26287467)
- Rps17 (ribosomal protein S17): single-cell sequencing (PMID 26287467)
- P4hb (prolyl 4-hydroxylase, beta polypeptide): single-cell sequencing (PMID 26287467)
- Gsta4 (glutathione S-transferase, alpha 4): single-cell sequencing (PMID 26287467)
- Rn45s (45S pre-ribosomal RNA): single-cell sequencing (PMID 26287467)
- Rpl10 (ribosomal protein L10): single-cell sequencing (PMID 26287467)
- Slc12a2 (solute carrier family 12, member 2): single-cell sequencing (PMID 26287467)
- Rpl23 (ribosomal protein L23): single-cell sequencing (PMID 26287467)
- Aldh1a1 (aldehyde dehydrogenase family 1, subfamily A1): single-cell sequencing (PMID 26287467)
- Cyp2d26 (cytochrome P450, family 2, subfamily d, polypeptide 26): single-cell sequencing (PMID 26287467)
- Rps20 (ribosomal protein S20): single-cell sequencing (PMID 26287467)
- Fth1 (ferritin heavy polypeptide 1): single-cell sequencing (PMID 26287467)
- Rps5 (ribosomal protein S5): single-cell sequencing (PMID 26287467)
- 2200002D01Rik (RIKEN cDNA 2200002D01 gene): single-cell sequencing (PMID 26287467)
- Rps2 (ribosomal protein S2): single-cell sequencing (PMID 26287467)
- Mdh2 (malate dehydrogenase 2, NAD (mitochondrial)): single-cell sequencing (PMID 26287467)
- Rps10 (ribosomal protein S10): single-cell sequencing (PMID 26287467)
- Rpl18a (ribosomal protein L18A): single-cell sequencing (PMID 26287467)
- Fbp2 (fructose bisphosphatase 2): single-cell sequencing (PMID 26287467)
- Ces2e (carboxylesterase 2E): single-cell sequencing (PMID 26287467)
- Apoc3 (apolipoprotein C-III): single-cell sequencing (PMID 26287467)
- Rpl10a (ribosomal protein L10A): single-cell sequencing (PMID 26287467)
- Rps19 (ribosomal protein S19): single-cell sequencing (PMID 26287467)
- Rps26 (ribosomal protein S26): single-cell sequencing (PMID 26287467)
- Tuba1b (tubulin, alpha 1B): single-cell sequencing (PMID 26287467)
- Fabp1 (fatty acid binding protein 1, liver): single-cell sequencing (PMID 26287467)
- H2az1 (H2A.Z variant histone 1): reported as H2afz; single-cell sequencing (PMID 26287467)
- Crip1 (cysteine-rich protein 1): single-cell sequencing (PMID 26287467)
- Rps13 (ribosomal protein S13): single-cell sequencing (PMID 26287467)
- Rpl29 (ribosomal protein L29): single-cell sequencing (PMID 26287467)
- Rpl39 (ribosomal protein L39): single-cell sequencing (PMID 26287467)
- Dbi (diazepam binding inhibitor): single-cell sequencing (PMID 26287467)
- Rpl36a (ribosomal protein L36A): single-cell sequencing (PMID 26287467)
- Gpx2 (glutathione peroxidase 2): single-cell sequencing (PMID 26287467)
- Actg1 (actin, gamma, cytoplasmic 1): single-cell sequencing (PMID 26287467)
- Cbr1 (carbonyl reductase 1): single-cell sequencing (PMID 26287467)
- Rplp1 (ribosomal protein lateral stalk subunit P1): single-cell sequencing (PMID 26287467)
- Dmbt1 (deleted in malignant brain tumors 1): single-cell sequencing (PMID 26287467)
- Adh1 (alcohol dehydrogenase 1 (class I)): single-cell sequencing (PMID 26287467)
- Rpl37 (ribosomal protein L37): single-cell sequencing (PMID 26287467)
- Gstm1 (glutathione S-transferase, mu 1): single-cell sequencing (PMID 26287467)
- Rps27a (ribosomal protein S27A): single-cell sequencing (PMID 26287467)
- Rpl31-ps12 (ribosomal protein L31, pseudogene 1 2): single-cell sequencing (PMID 26287467)
- Cyp2c29 (cytochrome P450, family 2, subfamily c, polypeptide 29): single-cell sequencing (PMID 26287467)
- Rps7 (ribosomal protein S7): single-cell sequencing (PMID 26287467)
- Atp1a1 (ATPase, Na+/K+ transporting, alpha 1 polypeptide): single-cell sequencing (PMID 26287467)
- Rpl37rt (ribosomal protein L37, retrotransposed): reported as Gm13826; single-cell sequencing (PMID 26287467)
- Rpl7 (ribosomal protein L7): single-cell sequencing (PMID 26287467)
- Rpl31 (ribosomal protein L31): single-cell sequencing (PMID 26287467)
- Rpl11 (ribosomal protein L11): single-cell sequencing (PMID 26287467)
- Rplp0 (ribosomal protein lateral stalk subunit P0): single-cell sequencing (PMID 26287467)
- Alpi (alkaline phosphatase, intestinal): single-cell sequencing (PMID 26287467)
- Mt1 (metallothionein 1): single-cell sequencing (PMID 26287467)
- Rps25 (ribosomal protein S25): single-cell sequencing (PMID 26287467)
- Rps19-ps3 (ribosomal protein S19, pseudogene 3): single-cell sequencing (PMID 26287467)
- Rpl36 (ribosomal protein L36): single-cell sequencing (PMID 26287467)
- Chgb (chromogranin B): single-cell sequencing (PMID 26287467)
- Rpl35 (ribosomal protein L35): single-cell sequencing (PMID 26287467)
- Ptma (prothymosin alpha): single-cell sequencing (PMID 26287467)
- Ucp2 (uncoupling protein 2 (mitochondrial, proton carrier)): single-cell sequencing (PMID 26287467)
- Rps11 (ribosomal protein S11): single-cell sequencing (PMID 26287467)
- Rps24 (ribosomal protein S24): single-cell sequencing (PMID 26287467)
- Snrpg (small nuclear ribonucleoprotein polypeptide G): single-cell sequencing (PMID 26287467)
- Creb3l3 (cAMP responsive element binding protein 3-like 3): single-cell sequencing (PMID 26287467)
- Rps23 (ribosomal protein S23): single-cell sequencing (PMID 26287467)
- Cyp3a11 (cytochrome P450, family 3, subfamily a, polypeptide 11): single-cell sequencing (PMID 26287467)
- Clca4a (chloride channel accessory 4A): reported as Clca4; single-cell sequencing (PMID 26287467)
- Gsta1 (glutathione S-transferase, alpha 1 (Ya)): single-cell sequencing (PMID 26287467)
- Rpl13 (ribosomal protein L13): single-cell sequencing (PMID 26287467)
- Ldha (lactate dehydrogenase A): single-cell sequencing (PMID 26287467)
- Actb (actin, beta): single-cell sequencing (PMID 26287467)
- Prxl2a (peroxiredoxin like 2A): reported as Fam213a; single-cell sequencing (PMID 26287467)
- Apoc2 (apolipoprotein C2): single-cell sequencing (PMID 26287467)
- Cyp2b10 (cytochrome P450, family 2, subfamily b, polypeptide 10): single-cell sequencing (PMID 26287467)
- Guca2b (guanylate cyclase activator 2b): single-cell sequencing (PMID 26287467)

Papers: Single-cell messenger RNA sequencing reveals rare intestinal cell types. Nature 2015 (PMID 26287467)
